Organism: Danio rerio
Source: FishEnrichr library GO Molecular Function 2018
Set type: genes annotated to a Gene Ontology molecular function

Genes (31):
- zdhhc20b (zDHHC palmitoyltransferase 20b)
- zdhhc18b (zDHHC palmitoyltransferase 18b)
- zdhhc8a (zDHHC palmitoyltransferase 8a)
- zdhhc3a (zDHHC palmitoyltransferase 3a)
- zdhhc23b (zDHHC palmitoyltransferase 23b)
- zgc:77880 (zgc:77880)
- zdhhc3b (zDHHC palmitoyltransferase 3b)
- zdhhc16a (zDHHC palmitoyltransferase 16a)
- zdhhc22 (zDHHC palmitoyltransferase 22)
- zdhhc23a (zDHHC palmitoyltransferase 23a)
- zdhhc4 (zDHHC palmitoyltransferase 4)
- zdhhc8b (zDHHC palmitoyltransferase 8b)
- zdhhc9 (zDHHC palmitoyltransferase 9)
- zdhhc20a (zDHHC palmitoyltransferase 20a)
- zdhhc15b (zDHHC palmitoyltransferase 15b)
- golga7bb (golgin A7 family, member Bb)
- zdhhc7 (zDHHC palmitoyltransferase 7)
- zdhhc12b (zDHHC palmitoyltransferase 12b)
- zdhhc21 (zDHHC palmitoyltransferase 21)
- zdhhc12a (zDHHC palmitoyltransferase 12a)
- zdhhc15a (zDHHC palmitoyltransferase 15a)
- zdhhc5a (zDHHC palmitoyltransferase 5a)
- zdhhc1 (zDHHC palmitoyltransferase 1)
- zdhhc5b (zDHHC palmitoyltransferase 5b)
- golga7 (golgin A7)
- zdhhc6 (zDHHC palmitoyltransferase 6)
- zdhhc24 (zDHHC palmitoyltransferase 24)
- golga7ba (golgin A7 family, member Ba)
- zdhhc16b (zDHHC palmitoyltransferase 16b)
- zdhhc2 (zDHHC palmitoyltransferase 2)
- zdhhc14 (zDHHC palmitoyltransferase 14)

Set: palmitoyltransferase activity (GO:0016409)
